Organism: Rattus norvegicus
Source: miEAA, GO Annotations indirect mature

microRNAs (1):
rno-miR-1-3p

microRNA set: cellular response to gonadotropin-releasing hormone (GO:0097211)
